# abnormal pulmonary alveolar system morphology

Organism: Mus musculus (genes given as human orthologs)
Source: Harmonizome dataset MPO Gene-Phenotype Associations
Set type: phenotype
Association: gene-phenotype associations from phenotyping studies of knockout mice
Measurement: association by various assays depending on phenotype

any structural anomaly of the portion of the lung comprised of the pulmonary acinus and the alveolar parenchyma (Mammalian Phenotype Ontology, MP_0010899)

Genes (190):
ABCA1, ABCA12, ABCA3, ABCG1, ADA, ADAMTS2, ADGRF5, ADRA2B, AFF4, AP3B1, APOE, ATP7A, ATXN1L, B4GALT1, BID, BLOC1S6, BMPER, BMPR2, CAV1, CAV2, CBY1, CCN2, CDO1, CEBPA, CEBPG,
CELSR3, CFTR, CIC, CITED2, CLIC5, CMKLR1, COL27A1, COL2A1, CRB3, CREBBP, CRH, CRHR1, CSF2, CSF2RB, CTSA, CTSK, CUX1, CYP1A2, DBNL, DHCR7, DKC1, DMRT2, DOK7, DPPA4, DUSP1,
EDN2, EFEMP2, EGFR, ELN, EPAS1, ERRFI1, ESR2, FAM20A, FBLN1, FBLN5, FBN1, FENDRR, FGFR2, FLNA, FOXP2, FSTL1, FUT8, G3BP1, GAK, GLCE, GLI2, GRB10, GREM1, GRIN1, HAT1,
HBEGF, HCK, HEY2, HHIP, HIF3A, HIKESHI, HMGN5, HOPX, HOXA5, HPS1, HS6ST1, HSD11B1, HSPA5, IGF1, INPP5D, ITGB6, KDM6B, KL, KMT5B, KRAS, LFNG, LHX4, LIPA, LMNB1, LOX,
LOXL1, LPL, LRP2, LRRK2, LTBP4, LYST, LYZ, MAN1A2, MAPK6, MAPK8IP3, MEG3, MEX3C, MMP14, MORF4L1, NABP2, NDST1, NEDD4L, NEUROD1, NFIB, NKX2-1, NOS2, NOS3, NPAS3, NPC1, NPC2,
NR3C1, PAX3, PDGFA, PDGFRA, PDPN, PECAM1, PHF14, PIKFYVE, PKDCC, PLA2G15, POLB, PRDX6, PROP1, PSEN1, PSEN2, PTGER4, PTGES3, PTHLH, PTPN6, RAB38, RAF1, RARB, RASSF9, RGN, ROBO1,
ROR1, ROR2, RSPO2, S1PR3, SELENON, SFTPA1, SFTPB, SFTPC, SFTPD, SGPL1, SLC27A4, SLC2A10, SLC35C1, SMPD1, SMPD3, SNX5, SOCS1, SP3, SP6, SPTA1, SSR3, STK40, TAB1, TCF21, TFAP2B,
TGFB3, TIE1, TIMP3, TLR4, TMEM38B, TMTC3, TNS3, TOM1L2, TOMM5, TRIP11, TRPS1, VEGFA, WNT7B, WWTR1, XRCC2

Link: http://www.informatics.jax.org/searches/Phat.cgi?id=MP:0010899
